# protein histidine kinase binding

Organism: Nakaseomyces glabratus CBS 138
Source: Gene Ontology annotations
Aspect: molecular function
Evidence codes: IEA electronic annotation

Binding to a protein histidine kinase.

Genes annotated directly (1):
- YPD1 (Ypd1p): enables, IEA

Identifier: GO:0043424
Synonyms: histidine kinase binding; histidine-protein kinase binding; protein-histidine kinase binding
Parent terms: is a protein kinase binding
